IST-SL2
Homo sapiens, Harmonizome dataset GDSC Cell Line Gene Expression Profiles

disease: carcinoma, small cell (Cell Line Ontology, CLO_0006975)

Set type: cell line
Association: gene-cell line associations by differential expression of gene across cell lines
Measurement: gene expression by microarray

High expression (259):
FAM8A1, RAD54B, DCAF6, RBM12B, PLA2G7, ACTR3B, ZNF253, CASP8AP2, PIK3R4, CDKAL1, NUP153, ENTPD4, ZNF675, TNFSF8, CYP39A1, APOBEC1, EHHADH, CETN3, MTERF3, ZNF20, ASH2L, ZNF250, UBR5, CPB1, CERS6,
CEP97, KIT, IL23A, CCNE2, HBS1L, INPP5B, KATNA1, PTPRT, MSTN, AZIN1, MPC2, HMGN5, ACTL6A, DBR1, ZNF623, BMX, CLC, VWF, NAA30, HNRNPM, DHX9, SLC25A37, R3HCC1, FAM20B, MC4R,
POLR2K, DONSON, ZNF571, TFAP2B, ASTN2, ZNF586, FOXI1, LSM1, POU2F3, ILF2, FBXO5, ABCA11P, ASCL2, LSM7, NUS1P3, SYN2, FDPS, RAPGEF4, EMC2, KLHL2, KCNMB4, TOPORS, ZNF177, NSD3, STK38,
ZNF146, PPM1H, EFS, ACAT2, HIVEP1, ARID4B, HOXA7, EN1, HSPA14, EYA1, HOXC5, LSM4, GFI1B, ZNF184, RELN, IL13RA1, HEATR3, TAF2, ATAD2, CASP6, ASF1A, ZNF672, PRDM10, EFNA4, KDM5B,
ZNF140, ZBTB18, BAG4, MARCHF1, DDHD2, ZSCAN31, ZNF84, HTATSF1, RABGAP1L, BRF2, SYNCRIP, SEPHS1, ARPC5, MYL1, ZNF43, AHCTF1, ZNF304, ZNF91, IMP4, TRIM13, ACSL1, RMI1, UCP1, HMGCR, DCP2,
ZNF7, POGK, TCP1, SMAP1, OR2J3, EPHB3, ZNF124, NUP133, METAP1, NEUROG2, HSF2, STC1, ADGRL1, OVOL2, ATL2, ENY2, LGALS14, BRIP1, TNN, AGO2, ZNF562, RAPGEF5, RAD21, BCL2, CLEC4A,
PEX7, KCNQ1DN, ZNF345, NMU, JUN, TSN, SCGB2A1, ZNF10, MAEA, ACTR6, GHSR, ZSCAN16, ANP32E, COX6C, MCUB, RNF146, REEP5, MMUT, MORC2, LAMTOR3, PMS1, CXCL14, EPM2A, PTPN18, KCNN3,
INTS8, UBA2, CACYBP, KCNMB1, TCAP, PGRMC1, PALMD, ZCCHC4, CDKN1B, PIK3C2B, OXR1, DEK, DYNC1I1, IRAG2, MRPL13, KYNU, PLPBP, PCNP, ZNF696, ZNF443, SPG21, PCGF3, PNPLA3, LYRM2, GPM6A,
PKNOX1, COL2A1, H3C7, HSPA4L, KIAA1661, DNMT1, SLC29A1, ZNF93, LRAT, SLBP, ATG3, CACNA1D, BCLAF1, CNTN1, CREB1, ZNF606, FAM117A, CCL13, USP21, PRP4K, NAE1, SCAF8, WDR76, ITGAM, TOR3A,
ZNF16, CHRNA5, TEX12, VAMP4, BRWD1, IL17RB, CALML5, ELF2, FMO4, HDAC2, PRRC2C, EXO1, INCENP, ISOC1, TUBB2B, YTHDF2, GMEB1, ZFP30, DHX15, PBK, OAZ2, JADE3, MPPED2, CMAHP, FANCL,
GMNN, IRAK1BP1, ABHD3, PDLIM3, CNOT6, BBOX1, CCNT2, ZNF550, MEX3D

Low expression (220):
HSD17B12, CTNNA1, WASHC4, DIMT1, HARS1, LMAN2, SEC24C, PARVB, ZDHHC3, BCKDHA, ARAP1, XRCC1, SMOX, BPNT2, DFFA, TRIM68, FGF12, ACADVL, AGFG1, RABAC1, ITPR1, NDEL1, TNIP1, SIL1, STK10,
GNAI2, NFU1, EXT2, MRPL52, ABCC9, SRM, UROS, SPAG7, ABHD14A, TRIM38, PSAP, UAP1L1, TRIM10, CARD8, GPX1, HBEGF, ZNF576, MPP1, DKFZP564C152, FLII, BIN3, GPS2, NAA80, HLA-A, SATB2,
SND1, ECE1, P2RY4, RBKS, TMED9, CSRP1, CRTAP, NDUFA2, FTL, PFDN1, CLIP4, CYP3A4, EMC6, VASP, CLPB, BCAT2, KHNYN, RCC1, ANXA11, PITPNA, HSPA9, LY6G5C, SYNE1, MPRIP, FUCA1,
IL1RAP, CLPTM1, GNA12, PYGL, MERTK, BCL7B, ETHE1, DDX41, LMTK2, SMARCAL1, PRDM4, SSR4, MAPKAPK3, ASCC1, ERCC1, ACAD10, APOL2, ATP6V0E1, B4GALT7, LDB3, NHP2, QPCTL, ANXA7, COPS7B, MRPL57,
SEC13, DISC1, GALE, BTN3A3, SAE1, CIB1, HLA-B, FAH, MADCAM1, ARL8B, MED15, ECHS1, SNX17, PPP2R1A, ZNF428, PPP1R15A, NUDCD3, RPL27A, GLB1, EGLN2, WDR13, MAP4K2, TBX2, RANGRF, SLC22A14,
GLUD1, AP2S1, PARP8, SLC39A14, GORASP1, ST6GALNAC4, DYNLT3, ZDHHC4, SLC12A4, CPA2, TRPC4AP, C1QBP, ARHGAP10, BAP1, BRD8, VPS4A, UIMC1, TUBA4B, N4BP2L2-IT2, MPG, SLC1A5, TMEM115, SCAMP2, B3GNT3, PRKD2,
AMPD2, FBP1, MMP24, CEP164, ZNHIT2, APEH, THG1L, GNE, MAPRE2, IFI35, NUDT4, GYS1, HPS1, ADGRD2, CLK3, TEKT2, SERPINB8, SLC9A8, BTN3A2, USP4, MAPK12, ADCY7, LIPA, SRI, PRNP,
UBE2Z, PROS1, CTSB, HLA-F, DNAJB12, MMP2, CUTC, CASP4, LPCAT1, SARS1, SETD3, ABHD6, WBP2, MAD1L1, EDEM2, RIPOR1, ANXA2P3, ZSWIM8, NR1H2, OR3A3, EXOG, STRN4, NDUFB8, USP36, DERL2,
WDR48, HMGCL, ORAI2, GIGYF2, TMEM43, GHITM, TADA3, GPX3, GLG1, PLEKHG6, NECAP2, ANKH, ZBTB48, CGRRF1, CCDC9, MCC, MYBBP1A, CDKL5, CHRNG, IL17RA
